Organism: Xenopus tropicalis
Source: Gene Ontology annotations
Aspect: biological process
Evidence codes: IBA biological aspect of ancestor; IEA electronic annotation; ISS sequence or structural similarity

Genes annotated directly (2):
- ddb2 (damage-specific DNA binding protein 2): acts upstream of or within, ISS
- rpa2 (replication protein A2): acts upstream of or within, ISS

Genes annotated directly: acts upstream of or within, IEA | involved in, IBA (4):
gtf2h4, gtf2h2, xpc, nthl1

Genes annotated directly: acts upstream of or within, IEA (11):
xpa, rad23b, ercc1, gtf2h1, mnat1, ercc2, ogg1, ercc5, gtf2h5, ercc3, gtf2h3

Genes annotated directly: involved in, IBA (4):
fancc, brip1, rpa3, hus1

Further genes annotated to more specific terms (9):
- ercc4
- ercc6
- ercc8
- lig4 (ligase IV, DNA, ATP-dependent)
- pold1 (polymerase (DNA directed), delta 1, catalytic subunit)
- pold3 (polymerase (DNA-directed), delta 3, accessory subunit)
- pole (polymerase (DNA directed), epsilon, catalytic subunit)
- polr2i (polymerase (RNA) II subunit I)
- uvssa (UV stimulated scaffold protein A)

GO term: nucleotide-excision repair
A DNA repair process in which a small region of the strand surrounding the damage is removed from the DNA helix as an oligonucleotide. The small gap left in the DNA helix is filled in by the sequential action of DNA polymerase and DNA ligase. Nucleotide excision repair recognizes a wide range of substrates, including damage caused by UV irradiation (pyrimidine dimers and 6-4 photoproducts) and chemicals (intrastrand cross-links and bulky adducts).
Identifier: GO:0006289
Synonyms: NER; pyrimidine-dimer repair, DNA damage excision
Parent terms: is a DNA repair
Child terms with annotated genes: nucleotide-excision repair, DNA damage recognition (1); transcription-coupled nucleotide-excision repair (4); nucleotide-excision repair, preincision complex assembly (1); nucleotide-excision repair, DNA gap filling (4); nucleotide-excision repair involved in interstrand cross-link repair (2)
